# chordotonal organ of leg

Organism: Drosophila melanogaster
Source: Alliance of Genome Resources curated wild-type expression

Chordotonal organ that is part of a leg.

Genes expressed here (7):
- CG31036 (uncharacterized protein): (pharate adult stage P9, in situ reporter) PMID:17875208
- Eaat2 (Excitatory amino acid transporter 2): (adult stage, in situ reporter) PMID:21484805
- iav (inactive): (adult stage, in situ reporter) PMID:32216875
- nocte (no circadian temperature entrainment): (adult stage, in situ reporter) PMID:19874792
- nompA (no mechanoreceptor potential A): (adult stage, in situ reporter) PMID:19874792
- nompC (no mechanoreceptor potential C): (adult stage, in situ reporter) PMID:20696376
- Rfx (Rfx): (P-stage, immunohistochemistry) PMID:11335126

Further genes annotated to more specific terms (15):
- Gr28b (Gustatory receptor 28b)
- ktub (king tubby)
- nan (nanchung)
- pyx (pyrexia)
- sens (senseless)
- tilB (touch insensitive larva B)
- cato (cousin of atonal)
- Dnai2 (dynein, axonemal, intermediate chain 2)
- Trpgamma (Transient receptor potential cation channel gamma)
- Dnah3 (dynein, axonemal, heavy chain 3)
- smid (smallminded)
- ato (atonal)
- Calx (Na/Ca-exchange protein)
- Tusp (tusp)
- Root (Rootletin)

Identifier: FBbt:00100292
Synonyms: Lco
Parent terms: is a adult chordotonal organ; part of leg
Child terms with annotated genes: femoral chordotonal organ (16)
